regulation of brown fat cell differentiation
Sus scrofa, Gene Ontology annotations

Any process that modulates the rate, frequency, or extent of brown fat cell differentiation. Brown fat cell differentiation is the process in which a relatively unspecialized cell acquires specialized features of a brown adipocyte, an animal connective tissue cell involved in adaptive thermogenesis. Brown adipocytes contain multiple small droplets of triglycerides and a high number of mitochondria.

Identifier: GO:0090335
Parent terms: is a regulation of fat cell differentiation
Regulates: regulates brown fat cell differentiation
Child terms with annotated genes: positive regulation of brown fat cell differentiation (8); negative regulation of brown fat cell differentiation (2)
Aspect: biological process
Evidence codes: IEA electronic annotation; ISS sequence or structural similarity

Genes annotated directly (2):
- FTO (FTO alpha-ketoglutarate dependent dioxygenase): involved in, IEA
- LEP (leptin): involved in, ISS; IEA

Further genes annotated to more specific terms (10):
- PIM1 (Pim-1 proto-oncogene, serine/threonine kinase)
- METRNL (meteorin like, glial cell differentiation regulator)
- ZBTB7B (zinc finger and BTB domain containing 7B)
- SLC7A10 (solute carrier family 7 member 10)
- CBX4 (chromobox 4)
- FLCN (folliculin)
- VSTM2A (V-set and transmembrane domain containing 2A)
- PTGS2 (prostaglandin-endoperoxide synthase 2)
- LOC102165761 (heterogeneous nuclear ribonucleoprotein U)
- BMP7 (bone morphogenetic protein 7)
